Organism: Homo sapiens
Source: miEAA, miRWalk GO mature

microRNAs (80):
hsa-miR-519a-3p, hsa-miR-10a-5p, hsa-miR-92a-3p, hsa-miR-25-3p, hsa-miR-181a-5p, hsa-miR-130b-5p, hsa-miR-16-5p, hsa-miR-106b-5p, hsa-miR-122-5p, hsa-miR-132-3p, hsa-miR-324-5p, hsa-miR-615-3p, hsa-miR-23a-3p, hsa-miR-30a-5p, hsa-miR-877-5p, hsa-miR-421, hsa-miR-22-3p, hsa-miR-222-3p, hsa-miR-141-3p, hsa-miR-331-3p, hsa-miR-339-5p, hsa-miR-29a-3p, hsa-miR-519d-3p, hsa-miR-18a-3p, hsa-miR-124-3p,
hsa-miR-107, hsa-miR-21-5p, hsa-miR-29b-3p, hsa-miR-100-5p, hsa-miR-103a-3p, hsa-miR-197-3p, hsa-miR-15b-5p, hsa-miR-7-5p, hsa-miR-149-5p, hsa-miR-375-3p, hsa-miR-217-5p, hsa-miR-769-5p, hsa-miR-17-5p, hsa-miR-101-3p, hsa-miR-125b-5p, hsa-miR-98-5p, hsa-miR-30c-5p, hsa-miR-144-3p, hsa-miR-216a-5p, hsa-miR-193b-3p, hsa-miR-26a-5p, hsa-let-7b-5p, hsa-miR-32-5p, hsa-miR-18a-5p, hsa-miR-19b-3p,
hsa-miR-340-3p, hsa-let-7e-5p, hsa-miR-940, hsa-mir-106b, hsa-miR-93-5p, hsa-miR-93-3p, hsa-miR-424-5p, hsa-miR-185-5p, hsa-miR-214-3p, hsa-miR-335-5p, hsa-miR-20a-5p, hsa-miR-23b-3p, hsa-miR-192-5p, hsa-miR-218-5p, hsa-miR-503-5p, hsa-miR-19a-3p, hsa-miR-221-3p, hsa-miR-628-3p, hsa-miR-215-5p, hsa-miR-484, hsa-miR-1-3p, hsa-miR-26b-5p, hsa-miR-877-3p, hsa-miR-181b-5p, hsa-miR-519c-3p,
hsa-miR-183-5p, hsa-miR-96-5p, hsa-mir-106a, hsa-miR-744-5p, hsa-miR-494-3p

microRNA set: GO0004721 phosphoprotein phosphatase activity
